Organism: Caenorhabditis elegans
Source: Alliance of Genome Resources disease annotations
Evidence codes: IEA electronic annotation

Associated genes (1):
- crb-1 (uncharacterized protein): implicated via orthology, IEA based on CRB1 (Hsa)

Disease: pigmented paravenous chorioretinal atrophy
An eye disease characterized by the presence of bone corpuscle pigmentation in a paravenous distribution in the ocular fundus that has material basis in heterozygous mutation in the CRB1 gene on chromosome 1q31.3.
Identifier: DOID:0111541
Synonyms: PIGMENTED PARAVENOUS RETINOCHOROIDAL ATROPHY; PPCRA; PPRCA
Parent terms: is a autosomal dominant disease; is a retinal degeneration; is a Hereditary Eye Diseases
